# Spondylolysis

Organism: Homo sapiens
Source: DisGeNET, all sources
Class: Disease or Syndrome

Score 0.1 to 0.3 (6):
AGA, RUNX2, CTSK, FLNA, FLNB, PIEZO2

Score below 0.1, mostly text-mined (3):
- BMP7 (bone morphogenetic protein 7)
- SLC26A2 (solute carrier family 26 member 2)
- GDF5 (growth differentiation factor 5)

UMLS: C0038018
